PD194433
Homo sapiens, Probes & Drugs

Targets (4):
- CTSS (cathepsin S): biochemical pActivity 6.8
- CTSB (cathepsin B): biochemical pActivity 6.28
- CTSL (cathepsin L): biochemical pActivity 5.77
- CTSK (cathepsin K): inhibitor; covalent; biochemical pActivity 9.0
